# embryonic forelimb morphogenesis

Organism: Canis lupus familiaris
Source: Gene Ontology annotations
Aspect: biological process
Evidence codes: IEA electronic annotation

The process, occurring in the embryo, by which the anatomical structures of the forelimb are generated and organized. The forelimbs are the front limbs of an animal, e.g. the arms of a human.

Genes annotated directly (3):
- NIPBL (NIPBL cohesin loading factor): involved in, IEA
- OSR1 (odd-skipped related transcription factor 1): involved in, IEA
- TBX5 (T-box transcription factor 5): involved in, IEA

Identifier: GO:0035115
Parent terms: is a embryonic limb morphogenesis; is a forelimb morphogenesis
